intracellular glutamate homeostasis
Mus musculus, Gene Ontology annotations

A homeostatic process involved in the maintenance of a steady state level of glutamate within a cell.

Identifier: GO:0090461
Synonyms: cellular glutamate homeostasis; glutamate homeostasis
Parent terms: is a intracellular amino acid homeostasis
Aspect: biological process
Evidence codes: IEA electronic annotation; IGI genetic interaction; IMP mutant phenotype; ISO sequence orthology

Genes annotated directly (10):
- Slc7a11 (solute carrier family 7 (cationic amino acid transporter, y+ system), member 11): acts upstream of or within, IMP PMID:21191088; IGI with Grm2 PMID:29024663
- Kctd7 (potassium channel tetramerisation domain containing 7): involved in, IEA; ISO
- Nags (N-acetylglutamate synthase): involved in, IEA; ISO
- Acacb (acetyl-Coenzyme A carboxylase beta): involved in, ISO; IEA
- Nr1h4 (nuclear receptor subfamily 1, group H, member 4): acts upstream of positive effect, IMP (occurs in hepatocyte; part of cellular response to bile acid) PMID:21757002
- Gls (glutaminase): involved in, IEA; ISO
- Grm2 (glutamate receptor, metabotropic 2): acts upstream of or within, IGI with Slc7a11 PMID:29024663
- Fmr1 (fragile X messenger ribonucleoprotein 1): involved in, ISO
- Slc1a1 (solute carrier family 1 (neuronal/epithelial high affinity glutamate transporter, system Xag), member 1): acts upstream of or within, IMP PMID:19923291
- Slc25a12 (solute carrier family 25 (mitochondrial carrier, Aralar), member 12): involved in, ISO
